microRNA set: Synapses
Species: Homo sapiens
Database: miEAA, miRWalk Organs mature

microRNAs (1):
- hsa-miR-137-3p
